glucosylceramide catabolic process (GO:0006680)
Drosophila melanogaster, FlyEnrichr library GO Biological Process GeneRIF Predicted zscore

Set type: genes predicted for the term from their co-expression with genes already linked to it

Genes (93):
- Desat1 (Desaturase 1)
- Efr (ER GDP-fucose transporter)
- Hnf4 (Hepatocyte nuclear factor 4)
- WASp (WASp)
- Apoltp (Apolipoprotein lipid transfer particle)
- Thor (thor)
- dsb (debris buster)
- Lpin (Lipin)
- Sap-r (Saposin-related)
- betaTub97EF (beta-Tubulin at 97EF)
- Lerp (lysosomal enzyme receptor protein)
- Mfe2 (peroxisomal Multifunctional enzyme type 2)
- Trpml (Transient receptor potential cation channel, mucolipin)
- Tps1 (Trehalose-6-phosphate synthase 1)
- Idh (Isocitrate dehydrogenase)
- scb (scab)
- Sply (Sphingosine-1-phosphate lyase)
- ltl (larval translucida)
- modSP (modular serine protease)
- Pdxk (Pyridoxal kinase)
- pug (pugilist)
- dia (diaphanous)
- Pebp1 (Phosphatidylethanolamine-binding protein 1)
- CenG1A (Centaurin gamma 1A)
- Fmo-2 (Flavin-containing monooxygenase 2)
- v (vermilion)
- speck (speck)
- ACC (Acetyl-CoA carboxylase)
- pHCl-2 (pH-sensitive chloride channel 2)
- if (inflated)
- GATAe (GATAe)
- gzl (godzilla E3 ubiquitin protein ligase)
- CG6178 (uncharacterized protein)
- Gpdh1 (Glycerol-3-phosphate dehydrogenase 1)
- foxo (forkhead box, sub-group O)
- Rel (Relish)
- cnc (cap-n-collar)
- Indy (I'm not dead yet)
- nec (necrotic)
- Ire1 (Inositol-requiring enzyme-1)
- Iris (iris)
- mthl10 (methuselah-like 10)
- Gk1 (Glycerol kinase 1)
- mesh (mesh)
- svp (seven up)
- PGRP-LC (Peptidoglycan recognition protein LC)
- daw (dawdle)
- TyrR (Tyramine receptor)
- Myd88 (Myd88)
- Nha2 (Na[+]/H[+] hydrogen antiporter 2)
- mxt (mextli)
- Spn42Da (Serpin 42Da)
- Aldh (Aldehyde dehydrogenase)
- Wdr62 (WD repeat domain 62)
- DNaseII (Deoxyribonuclease II)
- SLC22A (SLC22A family member)
- Treh (Trehalase)
- IP3K2 (Inositol 1,4,5-triphosphate kinase 2)
- fbl (fumble)
- Lapsyn (Leucine-rich repeat activity-regulated protein at synapses)
- Rab9 (Rab9)
- whd (withered)
- wdp (windpipe)
- Prestin (prestin)
- Galphaf (G protein alpha subunit f)
- Idgf1 (Imaginal disc growth factor 1)
- Rim2 (Replication in mitochondria 2)
- pyd3 (pyd3)
- Rift (Riboflavin transporter)
- Sesn (Sestrin)
- Mdr50 (Multi drug resistance 50)
- Myo61F (Myosin 61F)
- Men (Malic enzyme)
- KCNQ (KCNQ potassium channel)
- Nha1 (Na[+]/H[+] hydrogen antiporter 1)
- anchor (anchor)
- ninaD (neither inactivation nor afterpotential D)
- eas (easily shocked)
- smp-30 (Senescence marker protein-30)
- rhea (rhea)
- bgm (bubblegum)
- PGRP-LA (Peptidoglycan recognition protein LA)
- pyr (pyramus)
- Lip4 (Lipase 4)
- Zip89B (Zinc/iron regulated transporter-related protein 89B)
- Irk2 (Inwardly rectifying potassium channel 2)
- PGRP-LB (Peptidoglycan recognition protein LB)
- mino (minotaur)
- exex (extra-extra)
- drpr (draper)
- Pld (Phospholipase D)
- LpR1 (Lipophorin receptor 1)
- Dif (Dorsal-related immunity factor)
